Organism: Homo sapiens
Source: Blood transcription modules (Li and others, 2014)

Genes (12):
LCK, LTB, PTPRCAP, TRA@ /// TRAC /// TRAJ17 /// TRAV20, CCR7, TRBC1, JAK3, BCL2, IL2RG, IL7R, TRAC, ITK

Module: IL2, IL7, TCR network (M65)
